Organism: Homo sapiens
Source: Rat Genome Database disease ontology annotations
Evidence codes: IAGP association of genotype and phenotype

Genes annotated directly (1):
- FBN1 (fibrillin 1): IAGP from ClinVar; IAGP from OMIM; IAGP from ClinVar PMID:10464652; 27 more

Disease: Weill-Marchesani syndrome 2
A Weill-Marchesani syndrome that has material basis in heterozygous mutation in the FBN1 gene on chromosome 15q21.
Identifier: DOID:0061274
Synonyms: GEMMS; GEMSS Syndrome; Glaucoma, Ectopia, Microspherophakia, Stiff joints, Short stature syndrome; Glaucoma-Lens Ectopia-Microspherophakia-Stiffness-Shortness Syndrome; WEILL-MARCHESANI SYNDROME 2, DOMINANT; Weill Marchesani syndrome, autosomal dominant
Parent terms: is a Weill-Marchesani syndrome; is a autosomal dominant disease; is a glaucoma; is a arthropathy; is a Ectopia Lentis; is a Growth Disorders
